GO term: protein folding chaperone
Species: Danio rerio
Database: Gene Ontology annotations
Description: Binding to a protein or a protein-containing complex to assist the protein folding process.
Identifier: GO:0044183
Synonyms: protein binding involved in protein folding
Parent terms: is a molecular_function
Child terms with annotated genes: ATP-dependent protein folding chaperone (5)
Aspect: molecular function
Evidence codes: IBA biological aspect of ancestor; ISS sequence or structural similarity

Genes annotated directly (4):
- ccdc47 (coiled-coil domain containing 47): contributes to, IBA | enables, ISS
- ric8b (RIC8 guanine nucleotide exchange factor B): enables, ISS; IBA
- cdc123 (cell division cycle 123 homolog (S. cerevisiae)): enables, ISS; IBA
- ric8a (RIC8 guanine nucleotide exchange factor A): enables, ISS; IBA

Genes annotated directly: enables, IBA (15):
tsc1b, ric3a, si:ch73-278m9.1, hspa8b, pdcl3, hspa1b, lyrm7, psmd9, hspa8, tsc1a, pet100, hsp70.2, hspa14, si:ch211-195b15.7, pfdn1

Further genes annotated to more specific terms (5):
bbs10, cct8, clpxa, clpxb, hsp90ab1
